Gene list: Glutamatergic postsynaptic density
Species: Homo sapiens
Database: Enrichr library Jensen COMPARTMENTS
Set type: proteins located in a subcellular compartment
Resource: http://compartments.jensenlab.org/

Genes (17):
- BSN (bassoon presynaptic cytomatrix protein)
- CNOT2 (CCR4-NOT transcription complex subunit 2)
- DRD1 (dopamine receptor D1)
- DRD2 (dopamine receptor D2)
- GJD2 (gap junction protein delta 2)
- GPHN (gephyrin)
- GRIA1 (glutamate ionotropic receptor AMPA type subunit 1)
- GRIN2A (glutamate ionotropic receptor NMDA type subunit 2A)
- H1-1 (H1.1 linker histone, cluster member)
- H1-5 (H1.5 linker histone, cluster member)
- HOMER1 (homer scaffold protein 1)
- HOMER2 (homer scaffold protein 2)
- PENK (proenkephalin)
- SHANK1 (SH3 and multiple ankyrin repeat domains 1)
- SHANK2 (SH3 and multiple ankyrin repeat domains 2)
- SHANK3 (SH3 and multiple ankyrin repeat domains 3)
- SLC6A3 (solute carrier family 6 member 3)
